Organism: Homo sapiens
Source: Harmonizome dataset CCLE Cell Line Gene CNV Profiles
Set type: cell line
Association: gene-cell line associations by copy number variation of gene across cell lines
Measurement: copy number variation by microarray

High copy number (637):
TSSK6 CDC37L1 SPATA6L PODNL1 YJU2B IL27RA RANBP6 PLPP6 TPD52L3 GLDC LOC100507373 BRME1 ZSWIM4 PBX4 YJEFN3 CILP2 ASF1B RCL1 NANOS3 MIR23AHG SAMD1 ATP13A1 ZNF101 GLIS3 RLN3
MRI1 C19orf53 JAK2 LOC113230 GLIS3-AS1 MIR181C MIR181D NDUFA13 PALM3 MIR101-2 PRKACA RFX3 CC2D1A RFX1 UHRF2 AK3 LPAR2 DMAC1 IL33 ADGRL1 MIR27A DCAF15 MIR4665 GMIP MIR23A
KDM4C MIR24-2 MPDZ TYRP1 LURAP1L ELAVL2 INSL4 INSL6 RLN2 RLN1 LINC01235 SLC1A1 GATAD2A LRRD1 AKAP9 MTERF1 CYP51A1 GATAD1 ANKIB1 MGC16142 RBM48 KRIT1 PEX1 PDCD1LG2 MLANA
CD274 ERMP1 BRD10 RIC1 PLGRKT PTPRD ZNRF4 PTPRS APTR RSBN1L PTPN12 TMEM60 PHTF2 ZNF14 FAM133B CDK6 P2RY6 P2RY2 RELT FAM168A DPP9 DPP9-AS1 SPMAP2L TIPE1 MYDGF
RPL13AP17 MIR4747 UHRF1 KDM4B PDE2A MIR139 NTM MIR708 MIR5579 NDUFB7 MIR639 DNAJB1 CLEC17A TECR GIPC1 PTGER1 ARRDC5 PLIN3 MIR7-3 MIR7-3HG TICAM1 FEM1A LRG1 PLIN5 SEMA6B
DNAJB13 COA4 MRPL48 PAAF1 PLEKHB1 RAB6A FZD1 PKN1 UCP2 MIR4692 STARD10 ARAP1 ATG16L2 LDLR SMARCA4 CARM1 C19orf38 TMED1 MIR199A1 MIR4748 TIMM29 YIPF2 SPC24 KANK2 DOCK6
CCDC159 TMEM205 PLPPR2 RAB3D ANGPTL8 CLPB TSPAN16 SWSAP1 EPOR FOLR2 INPPL1 PHOX2A RGL3 PRKCSH ODAD3 ELAVL3 CNN1 ELOF1 ECSIT ZNF627 ZNF653 ACP5 TYR ANGPTL6 PPAN
PPAN-P2RY11 P2RY11 SNORD105B SNORD105 S1PR2 DNMT1 EIF3G MIR4322 TENM4 MIR1238 CDKN2D KRI1 ATG4D AP1M2 S1PR5 KEAP1 OR7C1 ZNF333 FCHSD2 MIR4300 UCP3 ADGRE5 ARHGEF17 PRCP FAM181B
CCDC83 EED PICALM TMEM126B CREBZF TMEM126A CCDC89 CRYBB2P1 LIPT2 KCNE3 FOLR1 FOLR3 ANAPC15 LAMTOR1 DNM2 ILF3 SLC44A2 ILF3-DT QTRT1 MIR638 ICAM3 ZGLP1 FDX2 ICAM4 RAVER1
ICAM5 TYK2 ICAM1 MRPL4 OR7A17 MIR1181 CDC37 OR7A5 OR7A10 ADGRE2 IGLL3P MYO1D WIZ MIR1470 AKAP8L AKAP8 MIR3165 LRTOMT PDE4A PPME1 MIR3654 C11orf24 DDIAS RAB30-DT SNORA70E
PCF11 ANKRD42 CCDC90B ZNF490 C2CD3 HIKESHI TMEM135 MIR548AL CCDC81 FZD4 LOC100506368 OR7E2P PRSS23 BRD4 EPHX3 ALDH3B1 NDUFS8 MIR4691 TCIRG1 RAB38 NUMA1 IL18BP RNF121 KMT5B GRM5
GRM5-AS1 NOTCH3 MAGI2-AS2 PGM2L1 DIP2A RAB30 ABHD3 XRRA1 POLD3 RNF169 MIR4696 TPBGL MIR326 ARRB1 SYTL2 CTSC GNAT3 RNY4 SPCS2 NEU3 ACSM6 PDLIM1 LRP5L ZNF564 POTEA
CHKA EMSY LOC283214 COX10 CDRT15 MGC12916 SEMA3C HS3ST3A1 LOC100129216 DEFB108B FAM86C1P P4HA3 MIR133A1 MIR1-2 NARS2 ZNF799 ZNF709 DDX39A MAGI2-AS3 CHRDL2 LRP5 OR7C2 TEKTL1 SLC1A6 CASP14
ZNF433 ZNF763 ZNF878 ZNF700 ZNF844 WNT11 MIB1 HGF LRRC32 GUCY2EP SERPINH1 OR2AT4 SLCO2B1 ZNF136 ZNF625 ZNF20 ZNF788P ZNF625-ZNF20 GDPD5 ORC5 ZNF439 ZNF69 THAP12 MAP6 MOGAT2
LOC100133315 COX10-DT CDRT15P1 HS3ST3B1 ZNF443 OR1I1 SYDE1 HACL2 RPS3 KLHL35 SNORD15B SNORD15A ADGRE3 TRIM6 TRIM6-TRIM34 TSKU ZNF44 ZNF442 ZNF563 GNAI1 B3GNT6 OMP CAPN5 GDPD4 MYO7A
ACER3 UVRAG ME3 CD36 ZNF441 ZNF491 ZNF440 CDRT7 DGAT2 ZNF823 CFH NHLRC1 TPMT CSPP1 USP35 ZNHIT1 FIS1 CLDN15 PLOD3 IFT22 ASNS ZNF833P CLNS1A AQP11 GAB2
AAMDC RSF1 GATA6 CTAGE1 KCTD21 KCTD14 NDUFC2 ALG8 NDUFC2-KCTD14 THRSP INTS4 ARFGEF1 TM4SF20 VPREB1 ROCK1 PAK1 EVI5L FLJ22184 LYPLA2P2 CTXN1 TIMM44 SNAPC2 TGFBR3L LRRC8E MAP2K7
ASCC3 BMS1P20 PRMT2 ADAMTS10 CCL25 ELAVL1 LINC01098 KRTAP5-7 KRTAP5-8 MARCHF2 HNRNPM MAGI2 KRTAP5-10 KRTAP5-9 PXDNL SAMD9 TAC1 KANK3 RPS28 NADSYN1 TYW1B MIR4469 RNF170 RAB11B-AS1 ANGPTL4
MIR4999 KRTAP5-11 ACTL9 MYO1F FBN3 RAB11B DLX5 DLX6-AS1 DLX6 PPP6R3 ZNF414 PRAM1 KIR2DL4 SEM1 KIF13A HEPACAM2 SAMD9L GAL TFPI2 SDHAF3 GNGT1 GNG11 DHCR7 HOOK3 WNK1
FLJ42102 OR2Z1 OR7E24 ZNF699 ZNF177 ZNF559 ZNF559-ZNF177 OR7D4 ZNF266 MBD3L1 OR7D2 ZNF558 MUC16 ZNF317 NDUFA7 TMEM236 VPS50 ANTXR2 BET1 TESMIN MIR4652 MIR489 MIR653 CALCR LOC100506136
OR7G3 OR7G1 OR1M1 OR7G2 ZNF121 ZNF562 ZNF561 ZNF561-AS1 COL1A2 MIAT COL26A1 MIR548J RGPD4-DT FNTA HGSNAT POMK CCT8L2 TPTEP1 ZNF812P FBXL12 ZNF846 UBL5 PIN1 ZNF560 XKR3
CASD1 CRYBA4 TFIP11 HPS4 SRRD TPST2 MIR591 CERS4 CRIPTO3 PEG10 SGCE PDK4 PON1 PON2 PON3 ASB4 ZNF426 ASPHD2 CRYBB1 CPT1A RTL9 ANKRD62P1-PARP4P3 RDH8 SHFL COL5A3
C3P1 OLFM2 LHFPL3 SLC25A13 DYNC1I1 MIR4790 AMMECR1 SETMAR PPP1R9A MRPL21 TMEM132D ARL8B EDEM1 BHLHE40-AS1 BHLHE40 EGOT SUMF1 GRK3 ANK3 CCDC144NL LUZP2 ADAM22 SEZ6L CD320 ITPR1
LOC100128531 CRYBB2 LINC00606 HRH1 MIR885 SEC13 GHRLOS GHRL LINC00852 GGTLC2 POM121L1P CRYBB3 SLC6A11 SLC6A1-AS1 LHFPL7 PRAME GTF2H3 IGHMBP2 RIPK4 KIAA1671 SLC6A1 PRDM15 LOC648691 SGSM1 BRK1
LINC00312 NDUFV2 VGLL4 ANKRD12 TFF3 LRRN1 ZBTB21 ZNF295-AS1 TOP1P2 ABCG1 PIWIL3 ZNF280A ZNF280B TRNT1 CRBN IL5RA MIR3664 SSUH2 TAMM41 TATDN2 ATG7 LHFPL4 FANCD2OS RAD18 CIDECP1
LOC401052 FANCD2 CAV3 OXTR ATP2B2 L1CAM PDZD4 TFF2 NAA10 RENBP UMODL1-AS1 PDE9A

Low copy number (1048):
ITPK1, IKZF2, PRDM11, MIR3922, ASB2, PCSK9, TSSK1B, YTHDC2, MIR4503, TTC41P, FBN2, SLC12A2, CTXN3, PRRC1, MARCHF3, C5orf63, ALDH7A1, SPMIP10, PHAX, GRAMD2B, SLC12A2-DT, FTMT, SRFBP1, SNCAIP, LOC100505841,
LOX, SNCAIP-AS3, MIDEAS, NLGN1, CALB2, SEMA6A, NCAPG2, TMED7, TICAM2, TMED7-TICAM2, FEM1C, CDO1, ATG12, LVRN, ARL14EPL, CCDC112, PGGT1B, AP3S1, TRIM36, STARD13, HTRA1, FERMT1, KIR3DL3, CIMIP7, USP19,
CCDC71, LAMB2, LAMB2P1, KLHDC8B, IHO1, GPX1, C3orf62, MIR4271, FLRT3, MYH13, LMNB1, LOC100505776, MELTF, MELTF-AS1, CSNK1G3, PRDM6, ZNF474, SNX2, FAM170A, CEP120, PRR16, MMP2, PPFIBP2, CASZ1, LYPD6B,
LINC00992, KCNN2, NICN1, AMT, TCTA, DAG1, PRKAG2, ALKBH8, LOC643923, MSANTD4, CASP4, CASP12, AASDHPPT, CASP1, CASP5, DDI1, USP4, MIR5192, ELMOD1, PPIC, FHIP2B, SPTBN5, SLC35F2, SLN, ACAT1,
POGLUT3, HAR1B, HAR1A, C11orf65, CDK14, NPAT, KBTBD3, ACSF3, CARD18, CARD17P, CARD16, LOC643733, TGFA, SNRPG, ANKRD53, VAX2, CD207, OR7E91P, TEX261, CLEC4F, FIGLA, SNRNP27, TIMCC, GKN2, BMP10,
MPHOSPH10, NFU1, PAIP2B, LOC100133920, MIR3126, C2orf42, LOC644838, ETAA1, C1D, TIA1, MEIS1-AS3, ZNF638, FBXO48, MIR4693, B3GNT2, TMEM17, LGALSL, RAB1A, MIR4434, SLC1A4, LOC339807, MYO10, SNX24, ZNF608, LOC1720,
CYB5D2, HSD17B4, MEGF10, GPR39, CUL5, DTWD2, ATM, PNO1, PCBP1-AS1, PCBP1, LINC01816, PCYOX1, MXD1, ASPRV1, ATP6V1B1, NAGK, GMCL1, SNORA36C, CHST11, ANTXR1, SERTAD2, MIR4778, CNRIP1, PLEK, APLF,
COMMD10, LOC400958, CEP68, RAB11FIP5, EMX1, SPR, SFXN5, PLA2G4F, PNPLA4, UGP2, GRIA4, RAB39A, CYP26B1, AFTPH, PPP3R1, RHOA, SAMD7, LRRC34, LOC100128164, SEC62, MYNN, ACTRT3, AAK1, GFPT1, DNAAF10,
PRKCI, CMIP, MDH1, LOC100132215, OTX1, PELI1, ACTR2, NAT8B, INO80B-WBP1, MOB1A, BOLA3-DT, INO80B, WBP1, AUP1, MTHFD2, DQX1, MOGS, TTC31, LOXL3, TET3, CCDC142, MRPL53, DOK1, HTRA2, FBXO41,
STAMBP, SMYD5, C2orf78, LBX2, PCGF1, TLX2, DUSP11, ACTG2, NOTO, TPRKB, LBX2-AS1, PRADC1, DGUOK, CCT7, C2orf81, WDR54, RTKN, DCTN1, DCTN1-AS1, COMMD1, GPR160, DMXL1, MIR4264, TMSB10, CCDC88C,
RGS11, MTUS1, CLDN11, LRRTM1, EXPH5, REG1CP, REG3A, PHC3, DYSF, ANXA4, GKN1, LRRC31, TERC, MEIS1, LINC00469, DBIL5P2, NAT8, BOLA3, M1AP, SEMA4F, ALMS1, SLC4A5, HK2, MIR5000, EGR4,
GCFC2, TXNDC9, LYG1, C2orf15, LIPT1, SEMA5B, FUNDC2P2, PRPS2, ADAMTSL1, FAM234A, VPS54, UNC50, COA5, MIR569, SLC2A2, EIF5A2, SKIL, PDGFD, EHBP1, MGAT4A, ARHGAP25, LRRIQ4, LOC90784, GUCY1A2, MCEE,
EVA1A, LYG2, MITD1, EIF5B, MRPL30, REV1, CHST10, PDCL3, TSGA10, TRABD2A, SUCLG1, CD300C, THNSL2, SMYD1, FABP1, KRCC1, MIR4780, FOXI3, SLC7A14, RPL22L1, GHSR, LINC00309, KCMF1, MAT2A, LOC100630918,
GGCX, SSR3, TIPARP-AS1, TIPARP, CCNL1, PA2G4P4, LINC00881, REG1B, RPL31, LONRF2, SNORD89, CNOT11, RNF149, MIR5696, TBC1D8, NMS, ALOX5AP, LTBP1, RPIA, SPMIP9, EIF2AK3, PTX3, TMEM212, ECT2, NCEH1,
TNFSF10, ERCC2, INPP4A, EXOC6B, RAP2B, MAGEF1, MIR4779, SNORD94, TGOLN2, LOC284950, PTCD3, POLR1A, CAPG, VAMP5, VAMP8, SH2D6, TMEM150A, C2orf68, RNF181, USP39, ATOH8, SFTPB, GNLY, CHMP3, KDM3A,
CD8A, ANAPC1P1, REG3G, KCNAB1-AS2, SLC66A1LP, LINC00880, LEKR1, SLC33A1, IL1R2, CRACDL, PPP1R2, DNAH6, WWC3, ANKRD36BP2, MLF1, MCC, LOC100130849, RFX8, DVL3, ABCF3, ABCC5-AS1, HTR3D, EIF2B5, HTR3E, TNK2,
GFM1, LXN, SENP5, LOC100507537, LINC02877, DHX36, ARHGEF26, ARHGEF26-AS1, ARL14, B3GALNT1, C3orf80, SCARNA7, MIR15B, TRIM59, MIR16-2, SMC4, IFT80, PROKR1, ELMOD3, ST3GAL5, IMMT, CAMK2N2, PSMD2, SNORD66, EIF4G1,
CHRD, THPO, CLCN2, FAM131A, POLR2H, PLCH1, EPHB3, GPR149, MIR3919, IL12A, SHOX2, KCNAB1-AS1, EHHADH-AS1, C3orf70, ALMS1P1, POLE4, IL36R, UNC5C, SIAH2, ERICH6, RNF168, UBXN7, SMCO1, WWTR1-AS1, NRROS,
WDR53, CEP19, TSC22D2, SERP1, EIF2A, PIGX, TM4SF18, TM4SF1, TM4SF4, FBXO45, SLC51A, HLTF, HLTF-AS1, GYG1, HPS3, CP, FKBP9P1, AGTR1, MIR548Q, ALG3, VWA5B2, MIR1224, ABCC5, PARL, MAP6D1,
HTR3C, TFRC, SNORA15, CCT6A, PSPH, P2RY1, PFN2, LOC646903, HRG, SPTSSB, NMD3, KPNA4, LOC100506388, LOC653486, MRPL35, OTOL1, RETSAT, GMPS, RNF103, CD8B, MFN1, GNB4, ZNF639, KCNMB3, MISO1,
MFSD1, SPRED2, LINC00886, EHHADH, ACTR3BP2, IL1R1, TBCCD1, AHSG, CRYGS, FETUB, LOC253573, ANKUB1, COMMD2, MAP4K4, OPA1-AS1, OPA1, MIR551B, CHCHD2, NUPR2, PHKG1, SUMF2, PIK3R1, TNFAIP8, MIR4436A, PCYT1A,
FAM133DP, TM4SF19, DYNLT2B, TM4SF19-DYNLT2B, CLRN1, TMEM207, ZDHHC19, CPA3, MRPS17, ZNF713, VEPH1, AP2M1, KLHL24, TNIK, PAK2, RARRES1, LINC01014, ZMAT3, FLJ46066, MCCC1, B3GNT5, LAMP3, SNHG33, ATP11B, MGC2889,
PLAAT1, PLD1, ZNF385D, GMNC, SNAR-I, ATP13A5, ADAMTS9, MME, WDPCP, ECE2, USP13, MRPL47, NDUFB5, DKFZp434L192, ADIPOQ, ADIPOQ-AS1, SNORA81, SNORA4, SNORA63, MIR1248, SNORD2, RFC4, EIF4A2, WWTR1, ATP13A3,
GP5, ATP13A3-DT, HES1, LINC00887, AADACP1, GPR171, LOC647323, DPPA2P3, LSG1, FAM43A, NMRAL2P, IGF2BP2-AS1, SUCNR1, MIR944, PNMA5, CLDN1, CLDN16, LINC00885, NSDHL, SPATA16, NPAS2, RNF13, SLITRK3, KCNMB2, SEPTIN14,
LOC650226, TCF7L1, SENP2, VPS8, ACTL6A, IGSF10, AADACL2, CLRN1-AS1, CPN2, LRRC15, NRG3, GPR87, TPRG1-AS2, DNAJB11, RTP4, RPL39L, TRA2B, TTC14, LPP-AS2, FLJ42393, VOPP1, NSUN6, CCDC186, CPB1, NIPSNAP2,
OSTN, CFAP144P1, POU6F2-AS1, SNAR-H, PNMA3, DCUN1D1, CYP4F3, CYP4F22, MIR4789, OR10H5, CYP4F24P, OR10H3, GGT8P, ADD2, SOX2, NETO1, OR10H4, LINC00661, LINC00905, MIR5186, OR10H1, UCA1, P2RY13, LINC00689, LOC654342,
LOC100507391, RTP1, MASP1, IGF2BP2, AFF3, CCDC39, EGFR-AS1, SEC61G, PYDC2, P3H2, MCF2L2, CCDC50, CALHM2, YAE1, LOC646999, RALA, VPS41, DYNC2I1, SI, CYP4F8, METRNL, FAM32A, RAB8A, CIB3, HSH2D,
SPDYE1, RASA4CP, PSMA2, C7orf25, MRPL32, MIR3943, MRPS24, BLVRA, LOC100506895, POLR2J4, UBE2D4, URGCP-MRPS24, URGCP, TMEM41A, LINC00957, AEBP1, MIR4649, OGDH, POLM, MYL7, DBNL, YKT6, PGAM2, POLD2, GCK,
TMED4, DDX56, KANK1, INHBA, SST, RTP2, LOC100131635, KNG1, WDR4, P2RY14, P2RY12, LINC00265, PPIA, H2AZ2, MIR4657, ATP1A4, LINC01446, UTS2B, VSTM2A-OT1, VSTM2A, CAMK2B, NUDCD3, HPVC1, YEATS2, CDC14C,
GPR141, SFRP4, EPDR1, STARD3NL, LINC00578, MBNL1-AS1, MPLKIP, AOAH-IT1, TPM4, MIR1200, EEPD1, KLF2, NPC1L1, EPS15L1, BCL6, RSRC1, ACAP2, LOC401324, ETV5, DNAJC19, KLHL6, SNORA9, SNHG15, PURB, MYO1G,
ZMIZ2, NACAD, SNORA5A, SNORA5C, SNORA5B, RNY5, ADCY1, IGFBP3, IGFBP1, SEPTIN7P2, RAMP3, PDCD10, LRRC77P, SUN3, HUS1, UPP1, C7orf57, CBX3, NFE2L3, HNRNPA2B1, PKD1L1-AS1, PDCD11, FASTKD4, NME8, MATCAP2,
AOAH, HERPUD2, GOLIM4, LSM5, LOC100130673, AP1M1, COA1, MIR4797, DLG1-AS1, LANCL2, INHBA-AS1, DGKG, POM121L12, REG1A, TBX20, TMEM44-AS1, MRPL19, PEX5L, FXR1, EGFR, CCM2, SERPINI2, ZBBX, SERPINI1, MOXD2P,
LINC00525, LINC02902, RP9P, SNX10, MIR148A, BDH1, SDK1, OR10H2, ANLN, MB21D2, MMP8, MMP1, MMP10, MMP20, MIR550A2, MIR550B2, LINC00997, ZNRF2P1, MMP27, DPY19L1, DLG1, SCHIP1, MMP3, WTAPP1, TRIL,
MED12L, TPRG1, RP9, TMEM44, HOXA10, HOXA7, HOXA6, HOXA5, HOXA4, HOXA3, HOXA2, HOXA1, HOXA9, HOTAIRM1, SKAP2, HOXA10-HOXA9, HOXA-AS3, MIR196B, HOXA10-AS, CREG2, RPL35A, DRC9, LMLN, ANKRD18DP, KIAA0087,
WDR49, DDC-AS1, MIR550A1, MIR550B1, ZNRF2, DKFZP586I1420, LINC02860, LOC93432, PRR15, RPS2P32, MALSU1, CRHR2, GARS1, LOC401320, GGCT, FYTTD1, IQCJ, MIR922, KBTBD2, DPY19L1P1, AVL9, SOX2-OT, NT5C3A, MMP12, INMT,
AQP1, LOC100506497, PRSS58, XXYLT1, SNORD93, TOMM7, GPNMB, NUP42, IL6, NEUROD6, ITPRID1, GHRHR, TMEM14EP, MMP13, DCUN1D5, FKBP14, MTURN, MIR550A3, CLK2P1, CCDC126, LOC220729, BCHE, FAM221A, MMP7, PPP1R17,
NPVF, CYCS, GSDME, BCYRN1, REEP1, LOC100506178, NOD1, INMT-MINDY4, MINDY4, FKBP9, HYCC1, LRCH3, VWC2, LOC441204, FIGNL1, AADAC, LINC01192, PKD1L1, KCNAB1, PLEKHA8, DPY19L2P3, ZNRF2P2, STK31, TRA2A, RUBCN,
PALS2, CDK13, NDUFB2, NDUFB2-AS1, ADCK2, TNS3, WIPF3, MKRN1, DPY19L2P1, CYP4F11, JAZF1-AS1, IQSEC3, HOXA13, HOXA11, HOXA11-AS, HOTTIP, EVX1, ADCYAP1R1, SEPTIN7, IGF2BP3, SCRN1, NPY, KDM7A-DT, DENND2A, FNDC3B,
BMPER, MIR4648, LFNG, BRAT1, AMZ1, PGAM5, HDAC4, TAX1BP1, CPVL, KDM7A, MRPS33, HCLS1, KLHL7, OSBPL3, ZPBP, SPMIP7, SLC37A3, RPL23P8, CDC42EP3, SP4, KLHL7-DT, OR6B1, MAP3K13, NIBAN1, CFAP300,
CHST12, TTYH3, OR2F1, OR2F2, PRSS37, SSBP1, WEE2, DENND11, WEE2-AS1, TSPAN9, OR2A5, POLR1F, MIR3146, TMEM196, CLEC2L, KLRG2, FMC1, LOC100129148, LUC7L2, FMC1-LUC7L2, TMEM123, TWIST1, FERD3L, ATP13A4, VIPR2,
SP8, CYP4F2, RAB19, FAM131B, ZYX, IFT56, MIR4468, ZC3HAV1L, TMEM213, TMEM139, CASP2, GSTK1, LIPH, ZC3HAV1, CLCN1, TRIM24, ZMIZ1-AS1, HIBADH, EGFEM1P, GNA12, BIRC2, BIRC3, TBL1XR1, TAS2R4, TAS2R5,
TAS2R3, DDC, OR9A4, CLEC5A, AGK, OR2A25, OR2A2, OR2A12, OR2A14, PODXL, SOFU1, KEL, TRPV5, EPHB6, TAS2R40, AKR1D1, OR6V1, OR6W1P, OR9A2, TAS2R41, TAS2R60, EPHA1, KIAA1549

Gene set: OCIM1
Human acute myeloid leukemia cell line; established from erythroleukemia blasts, AML M6, of a 62-year-old patient following a 7-year chlorambucil treatment for chronic lymphocytic leukemia. (BRENDA Tissue and Enzyme Source Ontology, BTO_0004622)
